# CHD3 (chromodomain helicase DNA binding protein 3)

Organism: Homo sapiens
Source: TransmiR v3, ChIP-seq

Level 2: binding at a promoter supported by high-throughput data (2):
hsa-mir-4461 hsa-mir-4485
